Organism: Homo sapiens
Source: Human Phenotype Ontology gene annotations

Genes with this phenotype in their diseases (1):
- DMGDH (dimethylglycine dehydrogenase): dimethylglycine dehydrogenase deficiency (OMIM:605850)

Phenotype: Elevated urinary N,N-dimethylglycine level
An increased concentration of N,N-dimethylglycine in the urine.
Identifier: HP:0031946
Parent terms: is a Increased urinary non-proteinogenic amino acid level
